Kinase: MAPKAPK5 (MAPK activated protein kinase 5)
Species: Homo sapiens
Database: KEA3, NetworKIN library
Content: substrates predicted by NetworKIN

Predicted substrates (19):
PLA2G4A, MAPK14, MBP, MAPK6, MAPK4, MAPK12, CDC25B, MAPK1, MAPK9, MAPK13, HSPB1, EEF2K, EIF4EBP1, JUN, TP53, GYS1, ATF2, HBP1, MAPKAPK5
